GO term: interleukin-16 binding
Species: Bos taurus
Database: Gene Ontology annotations
Description: Binding to interleukin-16.
Identifier: GO:0042011
Synonyms: IL-16 binding
Parent terms: is a cytokine binding
Aspect: molecular function
Evidence codes: IEA electronic annotation

Genes annotated directly (1):
- CD4 (CD4 molecule): enables, IEA
